Gene set: Decreased Concentration
Species: Homo sapiens
Database: Harmonizome dataset DisGeNET Gene-Phenotype Associations
Link: https://www.disgenet.org/browser/0/1/0/C3899403
Set type: phenotype
Association: gene-phenotype associations curated from genetic association studies
Measurement: genetic association by data aggregation from genome-wide association and other genetic association studies

Genes (27):
ABCG1 ACTB ADIPOQ AIP ALB APP CAT CEACAM1 CSF3 CSF3R CST3 DCC DISC1 FASN HMOX1 IFNG IL10 IL4I1 MPO POMC REN SAT1 SERPINA3 SLC6A3 TMSB4X
TTR VIP
